MEF2B (myocyte enhancer factor 2B)
Homo sapiens, ChEA3 tissue library, fibroblast

Content: genes co-expressed with the factor in samples of this tissue

Co-expressed genes (300):
OXCT2, RP11-713C19.1, AC010095.6, RPS3AP3, TRAF2, DEFB109B, ALX3, TAS1R3, PRSS2, REN, MEIS3P2, RP11-46A10.6, MEIS3P1, CTA-440B3.1, RPL12P47, HMGB1P18, PDRG1, MAP7D2, RNF166, NFU1P1, B3GNT8, NLRP3P1, INAFM1, ARMCX7P, C11orf21,
PHETA1, RP11-63E16.1, RPL34P26, TEDC2, SF1, LHX9, TMED10P1, RPS20P35, RP11-866E20.1, CPTP, MYPOP, AC007881.4, RPL23AP80, RP11-440D17.5, RP11-560B16.5, ALG1L3P, ZNF358, RP11-256K7.1, RFNG, RP11-1166P10.1, ZDHHC8, SAMD1, CYP2D7, PSCA, RP11-760D2.13,
SNRPCP11, NUP85, AC005262.4, FOXJ2, NAT14, SLC2A4RG, UBALD1, CTDNEP1, ZNF865, CHCHD6, FOXM1, CIZ1, APOC4, SCAF1, TFPT, TACC3, SF3A2, MCRIP1, MED16, TPRN, RPUSD1, CCHCR1, SYMPK, PRXL2B, MBOAT7,
MAMSTR, ZFP41, CYCSP23, ATN1, GPR137, SORBS3, KLF16, RP11-100G15.7, OXCT2P1, MOB2, CHTF18, SRXN1, MLLT1, RPL35AP31, PRR22, TMEM240, HLA-DQB2, USF2, GNB2, TRABD, INO80E, PTMS, MTA1, BCL7C, CCDC85B,
IZUMO4, PPDPF, GRINA, ZNF205, TRAF7, RNPEPL1, ATXN2L, RP11-496H1.1, RP11-65N13.6, KAT2A, CTB-63M22.1, PTOV1, LMF2, AC254788.1, AKT1S1, VPS9D1, RP11-146B14.1, SCRIB, TMUB1, RECQL4, ZNF598, CIC, AXIN1, PRKCSH, AHCYP8,
TMEM259, RGS14, RPAP3, CLSTN1, PPP6R1, ARHGDIA, RPL28, SRRT, ERF, MTCO3P23, NLGN2, ZMIZ2, EVA1B, REXO1, PIGFP1, PPP1R12C, CHERP, CTXN1, PRKACA, RANBP3, CDC42EP1, RP11-49C9.2, TRMT61A, GLI4, TP53I13,
CRTC2, ACTN4, ZNF628, TELO2, AGPAT1, MAP2K2, RHOT2, DGKZ, TMEM190, RABL6, WIZ, SOX12, CPSF7, ZNF840P, BTBD2, ANAPC2, GJC1, PNPT1P1, PNPLA6, GZMM, RP4-682C21.2, MTSS2, SNTA1, KLC2, ARMCX4,
R3HDM4, LRRC45, AMN, CD2BP2, CCDC106, PRPF19, IRX2-DT, HMGB3P7, AMH, DRAP1, PKN1, RP11-659G9.1, TSC22D4, NELFB, MRPL11, INF2, FBRSL1, TBCD, SREBF1, PIGQ, CANT1, HIRA, TNK2, FHOD1, ACR,
CXXC1, ADCK5, PCSK4, FBRS, MBD3, GRK2, GSK3A, PCNX3, SART1, GRB14, TMEM177, BABAM1, MTCO3P40, UBTF, MTCO3P1, IRAK1, RP11-403P17.5, KDELR1, MARK4, FAM13B, PES1, U2AF2, IGKV1OR2-1, PLEKHM2, XXBAC-BPG170G13.31,
UBQLN4, SULT1A3, EPS8L2, ROCK1, RP11-752P2.1, DNAJC4, RAVER1, MED25, DGCR2, LRFN4, CPSF1, CTD-2318O12.1, EPN1, PRRC2A, CUEDC1, TBC1D10B, HOMER3, BCL2L12, INTS1, NFKBIL1, RBM42, RP11-6B19.3, PHF1, SNRNP70, RP11-646I19.1,
AC012501.3, CLUH, CLPTM1, PWWP2B, CACTIN, CDH24, ZDHHC18, GTPBP6, ATF4P1, ATF4P2, RAPGEF1, INS-IGF2, NCLN, CSNK1G2, RPS20P24, FAAP100, GIT1, TEX14BP, GIPC1, RANGAP1, TLE5, FKBP8, GFER, MGRN1, TBKBP1,
PPP1R16A, VHL, MAZ, RPLP2, NSMF, HDAC10, UBXN6, RP11-707G14.8, BAG6, CHTF8, NCOR1P2, SLC66A2, SH3GLB2, AF196972.3, TECRP1, TNFSF12, SGTA, MYL9, ZNF449, SRP68P2, CYP21A1P, C16orf96, RP11-744K17.3, MINK1, PCBP2
